# AP-4 adaptor complex

Organism: Macaca mulatta
Source: Gene Ontology annotations
Aspect: cellular component
Evidence codes: IBA biological aspect of ancestor; IEA electronic annotation

An AP-type membrane coat adaptor complex that consists of beta4, epsilon, mu4 and sigma4 subunits and is found associated with membranes in the trans-Golgi network; it is not clear whether AP-4 forms clathrin coats in vivo.

Genes annotated directly (4):
- AP4S1 (adaptor related protein complex 4 subunit sigma 1): part of, IEA
- AP4B1 (adaptor related protein complex 4 subunit beta 1): part of, IEA; IBA
- AP4E1 (adaptor related protein complex 4 subunit epsilon 1): part of, IEA; IBA
- AP4M1 (adaptor related protein complex 4 subunit mu 1): part of, IBA; IEA

Identifier: GO:0030124
Parent terms: is a AP-type membrane coat adaptor complex
